Organism: Homo sapiens
Source: ChEA3 tissue library, skin
Content: genes co-expressed with the factor in samples of this tissue

Co-expressed genes (300):
ZZZ3, MINDY2, NAPG, TATDN1, GOLGA4, NUB1, DTD2, RP11-666A8.11, SEPTIN2P1, TRIP11, SNRNP48, ZNF337, RP5-1189B24.1, PCDH8P1, RHOQP3, RPL35AP35, RPL37P4, HIPK4, MTCO1P3, RP11-263C16.2, CDK8, RHOQP2, EEF1A1P20, RP4-796I17.5, ROCK2,
MTND2P24, CLOCK, RP11-718B12.5, DYNLL1P7, FIP1L1, STAM2, CTC-498M16.3, GOLGA6L1, RP11-120J4.1, BDP1, GOLGB1, RP3-406A7.3, RP11-444J21.2, H3P36, RPGRIP1L, RP11-497K15.1, RPS26P43, MBNL1, MPHOSPH8, PTMAP1, HMGB1P41, SMC5, RPL5P11, OSER1, RP9,
USP47, GCC2, ATP11C, RICTOR, USP16, SRFBP1, CCDC186, ELF2, PCM1, RPL29P7, SLFN12, SECISBP2L, AC005336.5, CDC73, TAX1BP1, VDAC3P1, EEA1, NIPBL, MIA3, ERN2, RPL18AP15, RP5-1099C19.2, RPL23P11, MTCYBP16, RP11-490D19.8,
DST, TAOK1, SUGT1, MT1B, TRIM23, XIAP, ASPH, RB1CC1, RNF169, OTUD4P1, UFL1, ARID4A, LIN7C, ANKRD40, RP13-279N23.2, RP11-193E15.4, DBT, PIKFYVE, RP11-190C22.1, ANKS1B, VPS29, KITLG, IBTK, EFR3A, FNDC3B,
AHI1, MTCO2P2, PHC3, PRPF40A, HMGB1P27, ZBTB1, RP11-809N8.5, ELF5, RP11-702C7.2, SCAF11, MTDH, RANBP2, RUFY2, KRIT1, COA8, EFCAB13, RP11-459A10.1, PNPLA8, ZNF654, RP11-410L14.1, ITGAE, XRN1, LCN15, BLTP3B, ZBTB38,
DNAJB4, AKAP9, BCLAF1, CHD9, MTCO1P14, ASH1L, RPS6KB1, ARID4B, RPL32P31, CTR9, SBF2, KTN1, PSMC1P5, RP11-563H6.1, FAM221B, ACAP2, RP11-255B23.1, TPR, GOLM2, MTCYBP7, RSPH10B2, RPL12P17, IL6ST, RP11-4M23.4, CENPC,
DOCK7, PSMD12, RP1-206D15.5, MTCO1P18, PPP2R3A, LSM6P2, KIF5B, ZNF451, RLIM, SUPT20H, BYSL, NEMF, ATP2B1, RSRC2, VCPIP1, ATRX, AFF4, MAN1A2, RSPH10B, PMM2, ASCC3, ZNF684, CEP126, RP11-218F4.2, ZNF564,
SPATA31A7, TMEM67, TMED5, SAMD8, ARL13B, AC006335.11, PBRM1, EIF2A, HECW2, RPL7AP73, MTND4P35, ZC3H15, RP11-81B10.2, AC000089.3, IFT54, BIRC2, DNAH14, RAD50, USP15, SEC62, UBA6, RPL5P3, BCL10, LCOR, UBR3,
POLRMTP1, ZDHHC2, ZNF827, MTND5P12, KLKP1, CEP290, ITCH, MTRNR2L13, SOS1, MTRNR2L5, ROCK1, MT1L, ZBED6, PDCD6, LEO1, DHX29, GCFC2, ARL8B, LRP2BP, TMTC3, KIAA2012, RPL7P48, CPLANE1, C12orf71, SBNO1,
CD46, USF3, CDC42BPA, UBR1, NAMPT, EPOR, FAM91A1, NRIP1, LMAN1, NDUFB4P11, TOPORS, ANKRD12, RPL7AP8, RP3-403A15.1, EOGT, PCDHB13, NDN, KPNA4, PDZD8, RP11-390M11.1, DGKH, TBC1D23, RP11-334A14.2, BOD1L1, SAMD5,
DNAJB14, ZC3H8, NDST4, HCFC2, CHM, FBXO30, ATP8B1, ZNF543, TTC14, PRKD1, VPS54, CDKN2D, COPB2, CDV3, GS1-124K5.2, AGBL1, LPAR1, TRIM38, CCP110, ZNF529, UEVLD, RO60, RP11-267J23.4, GPCPD1, DOCK10,
LAX1, CRYBG3, OCIAD1, ZNF844, TSPAN19, CTD-3066C23.1, LTN1, OGFRL1, TMEM236, SEC23IP, MPHOSPH10, TAF13, BRAF, ZNF841, LIN54, HECTD1, AMELX, MAP3K2, CPEB4, HAPSTR1, ZNF148, NEK1, DNAH2, UTP23, IYD

Transcription factor: TMF1 (TATA element modulatory factor 1)
